# MCM2 (minichromosome maintenance complex component 2)

Organism: Homo sapiens
Source: ChIP-Atlas target genes
Method: ChIP-seq peaks within 1 kb of the transcription start site, averaged over public experiments; at most 1,000 genes are listed

Genes ranked by mean peak score (1000):
PTP4A2 LCK YJU2 THOC3 MTRNR2L2 CPN2 MTRNR2L8 LRRC42 IFT25 MSL2 PTPRU UBE2QL1 DCUN1D4 FAM228B TDRD12 SF3B6 MAP3K12 ADI1 C9orf152 C3orf70 IGSF21 IFNAR1 HDHD3 FGD3 PITRM1
TMEM278 DEDD DLGAP3 RBSN NAP1L5 CHMP4B EIF5A FAM117A CCDC12 MARS1 ARHGAP9 SH3YL1 ACP1 NBPF1 PITPNB PHF7 BAP1 ABAT SPATC1L CAMK1 CTAG2 ZSCAN20 KRT1 KAT6B CTTN
WDR37 KRT3 SYPL1 ATP1A2 ANKRD35 NXNL2 SYT3 SNAP47 JMJD4 PRKAG3 DERL1 CTU1 IGSF8 KLHL26 GMPPA SHISAL2A SMARCAL1 ARHGAP22 BANP SYDE2 SPACA3 STK32C LRRC27 CYP4F11 HNRNPA1
CBX5 CALCOCO1 VCPIP1 C8orf44-SGK3 FBXO46 FAM168A RPP40 C2CD2 TSLIG3A INVS ERP44 PTAFR TNFSF8 BOD1 CASP2 RAB5B ACTN4 ATP13A2 YWHAG DLG4 FEM1A RIDA POP1 ARHGEF15 GPSM3
NPM1 DNAJB8 IQUB PSCA PHB1 SEL1L PPM1B SEC16A C9orf163 USP49 OXR1 TSNAXIP1 RANBP10 SIGIRR MOCS2 FAM222B SARS1 LINGO1 PGRMC2 PHF23 DCHS1 ARHGAP39 TMEM119 IQCF5 RPS6KA2
PRCC MEF2C TNIP2 KCNAB2 GRB10 TMED4 PHF12 OSCAR NDUFA3 KHDRBS1 BLOC1S2 KANK1 ATP1A3 GABRB2 GUK1 PANK4 SND1 XPO5 POLH THRAP3 CFAP418 MAP3K3 ZNF143 RHOBTB2 SCARB1
EMC2 F7 IQSEC1 PPIP5K1 PPP2CA STRBP CLPP UNK MLF1 EFNA3 FAM89A TMEM141 RAB1A ACTR3C PPP1CB EDF1 SMURF1 ZSCAN22 KCNJ3 RNF32 PNKD CIC LRCOL1 CD164L2 CDV3
ZBTB17 RFX1 SHBG FXR2 TUBD1 RPS6KB1 PIWIL1 TOR1A SPRTN EXOC8 SP2 MEA1 KLHDC3 TMEM59 POFUT2 DNAJA3 PHLDA1 CAMTA1 ANKHD1-EIF4EBP3 ANKHD1 ZNF444 EIF4EBP2 POTEE KISS1 ZNF56P
GGPS1 ARID4B LRIG1 GSPT1 ZBTB20 LTA4H TOM1L2 DRC3 ELP6 TBC1D10B MYL11 LCNL1 MYL3 INTS9 HMBOX1 ARPC2 ANKRD36 TTBK1 ZW10 PRMT2 KRT77 TMEFF1 SCAI ARFGEF2 HPCAL1
ADGRB1 AAMP DGKA STS PUDP UPF2 RAMP3 RCBTB2 LIN52 ALDH6A1 TMEM114 SYMPK RAB4B PHF13 NFASC ASTL SLC15A3 SAMTOR ZNF239 ACTL6A MRS2 POTEF DNPEP CTF1 GTF2H4
C19orf81 ANGEL2 SIGLEC1 RAB18 WNK1 LONP1 CATSPERD INTS7 DTL HK1 TMEM217 TBC1D22B PLEC MRPL24 HNRNPL PNPLA8 STIP1 SMG9 BST1 ASTN2 SRSF2 MFSD11 RSRP1 ZNF652 TDRKH
NPTN QTGAL CIZ1 TCERG1 ZNF281 IFRD2 CFAP410 RBAK-RBAKDN RBAK FOXI1 FBXW4 ZNF687 LYNX1-SLURP2 LYNX1 OARD1 NFYA PADI2 MAGEC3 ALOX15B RNF145 UROS BCCIP DDX23 SLC4A2 CDK5
GPRIN2 CNOT3 C10orf88 TMEM39B PRRT4 AMZ1 PPA1 NOTCH2NLC ZNF300 DYNC1I2 PPP1R13L XPO7 MACROD2 IFT27 CRTAM AKAP8 HSPA8 MAF1 OPA3 FAM178B WBP2 KLK14 KCNQ4 ODAD2 ANKRD36B
HOOK1 PPP1R1B RAB43 C1orf159 NKAIN1 TMEM87B PHF14 FBP1 PPARGC1A SYNC SOCS5 RHOC ERICH5 HEMK2 SYNGR4 FIP1L1 PRKAR1B PDCL TTLL4 CCDC61 UNG POU2F1 CDK19 UQCR11 PAFAH2
OAZ1 ANKRD36C AZU1 TMEM175 GAK ZNF691 CALB1 SPOPL IL6ST ETFDH C4orf46 CCNT2 ZNF784 RAB3B KBTBD8 ZSWIM9 TTYH3 LIG1 KIFC2 ZFTRAF1 KCNH2 ACTR1A RAD21 SAMHD1 KHSRP
FYN MAX OTOP1 HJURP PCGF1 HDGFL2 LHFPL4 XRCC5 TRIM17 AMD1 KDM8 DNMT3L NFATC2IP CC2D1A BRME1 ALKBH7 MYCBP2 ILRUN SLC12A5 GNAI3 TRAPPC9 KCTD9 CDCA2 FBXO48 APLF
POLR1G AMZ2 HBP1 EFCAB13 ZNF148 RAB4A SPSB1 BUB3 ZNF557 TPCN1 DRC10 ZNF383 MROH1 MGLL CCDC90B ATP5PO TCF19 CCHCR1 POLR2H NMT2 CLCN2 ZNF483 ING1 GET4 CALR3
C19orf44 SERPINI1 PDCD10 MRPL54 CACYBP C5orf47 TET1 ZMYM1 KLC3 CERKL METTL1 GALP EEF1AKMT3 MYPOP CD68 SKP1 PANK2 CIPC USP48 SPAG7 PGAM1 COPS7B SAP30L TXLNA GPR108
RPP30 LAMTOR4 GTF2I TPPP3 DPF1 OLFM2 MPC2 DCAF6 HNRNPH1 FOXA3 DGCR8 ZNF367 LPAR1 CPLANE1 DPP6 LCN6 SP1 IL17B STXBP1 GALR2 KIFC1 RAET1L PPP2R3B JMJD1C PWWP2A
ZNFX1 SLC38A12 NAT9 SNX32 WDR18 SEMA3G PELI1 ARSA MDFI LCA5 SNURF SNRPN SCP2 PPP1R11 IWS1 SPDL1 MAST2 DUS3L CRB2 TRIM32 ECE1 POLN HAUS3 CHMP5 BAG1
AKIRIN2 RAB11B GNAI2 STT3A RNF13 GSK3A EZH1 HSDL2 ZNF841 SLBP QSOX2 AHCYL2 FKBP8 SLX1B SLX1A BOLA2B KCNK1 G3BP1 AP1G2 LIG4 SOX6 C11orf58 SEH1L PRKCZ ITGB2
BTRC NSD3 RNF8 MXD1 MPV17L2 DNAJC28 ERRFI1 RAD51AP2 NAPB IBA57 BOLA1 DEAF1 PRXL2A SEMA5B CHID1 PTK2 DPY19L2 SGCA HEXIM1 CRTC1 FYCO1 CUX2 CNPY2 TSTD1 CMPK1
PTGIS TFDP1 SRSF1 RELL1 BCAS3 DAAM1 KIF6 KAZALD1 HOMER1 CCNB1 TOMM40 NPRL3 TCEA2 IQGAP3 STAU2 RASGRF2 TSGA10 C2orf15 AGPAT1 CA11 FBXL19 CTDSPL MYCBP SFXN5 MTMR12
POLR2J3 WDCP IL17RE CAMSAP1 NMT1 DCAKD WBP1L TMEM91 TMEM169 PECR GRM4 MARVELD3 DDX49 COPE INPP5B AMMECR1L PPRC1 MVD E2F3 CHRNA10 ARID3C WDFY2 SPOP PRRC2B CHUK
ATXN7L2 TRIM62 EHBP1 AFTPH POLK CERT1 CST3 RPL18A DHX15 GPBP1L1 H3-3A PDE4A RANGAP1 ZDHHC18 PRDM6 NTAQ1 KIAA0930 RPL8 LYST C1orf21 OSER1 MXRA8 ERAP1 BRK1 SLC25A42
KBTBD6 MRPL2 KLC4 CREBRF TNIP1 ABCF3 SPRYD7 IGSF9 UBE2K RNF220 AK2 FBXW11 IFRD1 PLEKHM2 KLK6 HIF3A FAM135B ODAD1 PAX2 CHD1 RBM10 NDUFB11 SMIM11B SMIM11 CHST3
NOTCH2NLA KRT76 BLTP3A CFTR XRCC2 NUP155 TMEM178A UBAP2L RAB7B NAA50 LTAP1 SUMF2 DBH CNNM3 TSACC CCT3 FOXD4L4 ENSA DOLPP1 GNG7 XRCC6 DESI1 THBS4 HOMEZ NUDCD1
GLS LGR6 COPZ1 TENT4A SLC68A1 ZFAND2A VGLL4 SPEM3 KMT5C ARHGAP12 ULBP2 INTS11 CPTP MAP10 ABCF2 RGMB H3Y1 H2AZ2 P4HB TPR ODR4 KCND3 PICALM MTCH1 WAPL
FBXO27 GLTP PPP2R5B MIS18A PRAF2 CNTRL C5 GLRX2 ZNF436 GPBP1 TRAM1 NOP14 GRK4 LMTK3 ZFYVE1 ZCWPW1 MEPCE HACL1 BTD CTPS1 TRIM46 UBXN4 MAT2B AUNIP EPO
SPMAP1 VEGFA BMAL1 ADAR FADS2 SH2D6 ZNF169 PNRC1 DNAJB12 USF3 TMEM116 MTMR4 ERP29 UBAP1 LIM2 ANO10 PPARGC1B TAF1B RSU1 DPYSL3 CCDC93 C5orf63 AMIGO1 TTC13 HSPE1-MOB4
HSPE1 HSPD1 CRTC2 TMEM18 FANK1 ENTREP3 ZCCHC7 RAB30 DCDC2C PIM1 CAMKV SHCBP1L FITM2 ZNF611 SNRNP70 ATP5MC1 HEXIM2 CD59 EGFLAM TXNL4A SYBU RBFA PARL ZNF77 RAB40C
FNIP1 ATN1 FREM1 SYT5 DDA1 ERBB4 LRRC4B NFXL1 FAM53C CDC25C PDP1 PDE4D CEP131 TIA1 FAM24B ELOVL1 TMEM115 CSPP1 B3GALNT2 TMEM125 TIMM17A MTX3 DDX39A SAMD12 SYNCRIP
FAF2 RAB35 PTPRN BRIP1 CYCS EHMT1 TNFRSF8 VOPP1 PDCD4 ARHGAP27 GRK6 THUMPD3 SRD5A1 REXO2 PPP3R2 EEF1AKMT2 TPM2 CCDC187 ENTREP1 PPP1R3F SUCLG1 IFT88 ZNF189 ZEB1 MRPL50
GATAD2B CEP20 C1orf167 SP4 EFHC1 CHMP7 CANX ZNF804B RANBP3 FAAP20 FAR1 PLEKHA1 LIAT1 ARTN ATG4C UAP1 LOC100289561 CELF2 CATSPERG NPR3 CHST15 ZNF565 ZNF224 SLC34A1 DUSP11
CSDE1 VANGL1 ZNF706 HEATR3 GDNF CNOT4 PARK7 DNAJC21 ARFGAP2 CEP170 CD44 NNT BOLA2-SMG1P6 KPNB1 DHX34 ZYG11B MCM7 AP4M1 MRPL45 EPHA8 HSPH1 ENOX2 CABIN1 TRH USP35
MCCC1 KCTD21 SELENOI COL26A1 CNRIP1 ADGRF3 FDFT1 RNASE7 MDM4 PPP1R18 UBQLN1 SRSF10 SRD5A2 B3GNT8 MAPK9 STMN1 MEF2B TWNK MRPL43 TP53BP1 SIRT1 GPR157 RALGAPB PSD4 AP3B1
ZC3H8 PNPO TFPT SMARCA4 PRPF31 APBA3 SUGP2 ARMC6 GOLGA7 POMT2 GSTZ1 ING3 FAM110B WASHC2C RAB29 PFN2 IPO9 WDPCP MDH1 PLK5 DYDC2 DYDC1 ABI1 LOC102725023 KIR2DS2
KIR2DL3 KIR2DL2 KIR2DL1 SRSF12 PCNX3 ZMYM6 VKORC1 ZKSCAN5 PCGF3 HP1BP3 SPTLC2 EYA3 CADM4 MEGF10 FRYL ANKRD62 ZFP91 LRRC45 GHR CENPX AGFG2 CHD8 SAFB2 SAFB NAIF1
MYBL1 SH2D4A NUP62 IL4I1 ATF5 PKD2L1 PAN3 ZNF630 CDK8 NCLN CTNNBIP1 XTBD1 FADD PEMT SLC46A2 RNF39 LSP1 WDR13 PPP1R7 PASK CKS1B DAB1 RCL1 MATR3 GPRASP3
WASHC2A PAQR8 GPSM2 YLPM1 PTRHD1 CENPO ANKRD28 WDR53 FBXO45 CDC7 ZBTB3 TULP3 RAD51B QTRT2 CCNA2 CCDC191 C5orf15 PFKFB4 PAQR7 LOXHD1 TMEM109 HABP4 CUL7 UBE2D3 SEC62
